Organism: Canis lupus familiaris
Source: Gene Ontology annotations
Aspect: molecular function
Evidence codes: IEA electronic annotation

Genes annotated directly (1):
- ALPL (alkaline phosphatase, biomineralization associated): enables, IEA

GO term: phosphoamidase activity
Catalysis of the reaction: N-phosphocreatine + H2O = creatine + phosphate.
Identifier: GO:0050187
Parent terms: is a hydrolase activity, acting on phosphorus-nitrogen bonds
